Organism: Homo sapiens
Source: Harmonizome dataset PFOCR Pathway Figure Associations 2023
Set type: pathway

Genes (8):
- CD36 (CD36 molecule (CD36 blood group))
- CD4 (CD4 molecule)
- IL13RA1 (interleukin 13 receptor subunit alpha 1)
- MMP9 (matrix metallopeptidase 9)
- NOS2 (nitric oxide synthase 2)
- OAT (ornithine aminotransferase)
- PLG (plasminogen)
- TH (tyrosine hydroxylase)

Gene set: PMC2702150__F3
FIBROTIC DISEASE AND THE TH1/TH2 PARADIGM (Pathway Figure Optical Character Recognition, )
Study: PMC2702150
Link: https://pfocr.wikipathways.org/figures/PMC2702150__F3.html
